Organism: Homo sapiens
Source: Probes & Drugs

Targets (8):
- PF3D7_0509800: biochemical pActivity 7.6
- PI4KA (phosphatidylinositol 4-kinase alpha): biochemical pActivity 6.78
- PI4KB (phosphatidylinositol 4-kinase beta): biochemical pActivity 6.36
- PIK3C3 (phosphatidylinositol 3-kinase catalytic subunit type 3): biochemical pActivity 6.17
- PIK3CA (phosphatidylinositol-4,5-bisphosphate 3-kinase catalytic subunit alpha): biochemical pActivity 6.72
- PIK3CB (phosphatidylinositol-4,5-bisphosphate 3-kinase catalytic subunit beta): biochemical pActivity 6.41
- PIK3CD (phosphatidylinositol-4,5-bisphosphate 3-kinase catalytic subunit delta): biochemical pActivity 6.98
- PIK3CG (phosphatidylinositol-4,5-bisphosphate 3-kinase catalytic subunit gamma): biochemical pActivity 6.49

Compound: CHMFL-PI4K-127
